GNB3
Homo sapiens, miEAA, NPInter mature

microRNAs (13):
hsa-miR-1249-3p hsa-miR-125a-3p hsa-miR-125b-5p hsa-miR-135b-5p hsa-miR-136-3p hsa-miR-146a-3p hsa-miR-331-3p hsa-miR-339-5p hsa-miR-412-3p hsa-miR-4319 hsa-miR-532-3p hsa-miR-7-2-3p hsa-miR-7153-5p
